Organism: Homo sapiens
Source: Harmonizome dataset GO Biological Process Annotations 2015
Set type: biological process

Genes (27):
SNCB, SNCAIP, DRD3, COMT, GPR37, ATP7A, DRD4, MAOB, AGTR2, MAOA, HPRT1, DRD1, GCH1, DAO, TH, RNLS, GRIN2A, DDC, NR4A2, DRD2, NPR1, DBH, SNCA, TGFB2, SPR,
PRKN, SLC6A3

Set: dopamine metabolic process
The chemical reactions and pathways involving dopamine, a catecholamine neurotransmitter and a metabolic precursor of noradrenaline and adrenaline. (Gene Ontology, GO_0042417)
Link: http://amigo.geneontology.org/amigo/term/GO:0042417
